Bethlem myopathy 1A
Homo sapiens, GenCC gene-disease validity submissions

Identifier: MONDO:0024530

Genes (3):
- COL6A1 (collagen type VI alpha 1 chain): strong (autosomal dominant, Genomics England PanelApp); strong (autosomal recessive, Genomics England PanelApp); definitive (autosomal dominant, G2P) PMID:8782832 PMID:11932968
- COL6A2 (collagen type VI alpha 2 chain): strong (autosomal dominant, Genomics England PanelApp); strong (autosomal recessive, Genomics England PanelApp)
- COL6A3 (collagen type VI alpha 3 chain): definitive (semidominant, Ambry Genetics); strong (autosomal dominant, Genomics England PanelApp); strong (autosomal recessive, Genomics England PanelApp)
